Set: amino sugar biosynthetic process (GO:0046349)
Species: Caenorhabditis elegans
Database: WormEnrichr library GO Biological Process AutoRIF
Set type: genes linked to the term through PubMed papers that mention both

Genes (44):
- tol-1 (TIR domain-containing protein)
- K08F9.1 (Major facilitator superfamily (MFS) profile domain-containing protein)
- Y61A9LA.1 (Major facilitator superfamily (MFS) profile domain-containing protein)
- ogt-1 (UDP-N-acetylglucosamine--peptide N-acetylglucosaminyltransferase;protein O-GlcNAc transferase)
- gfat-1 (glutamine--fructose-6-phosphate transaminase (isomerizing))
- aat-1 (Large neutral amino acids transporter small subunit 1)
- daf-2 (Insulin-like receptor subunit beta;Protein kinase domain-containing protein;receptor protein-tyrosine kinase)
- dhs-21 (L-xylulose reductase)
- unc-5 (Netrin receptor unc-5)
- bar-1 (Beta-catenin/armadillo-related protein 1)
- F46C5.9 (WD_REPEATS_REGION domain-containing protein)
- oga-1 (protein O-GlcNAcase)
- hex-3 (beta-N-acetylhexosaminidase)
- skn-1 (BZIP domain-containing protein;Protein skinhead-1)
- fdgt-1 (Facilitated glucose transporter protein 1)
- hlh-30 (Helix-loop-helix protein 30)
- pmk-1 (Mitogen-activated protein kinase pmk-1)
- dpy-19 (C-mannosyltransferase dpy-19)
- mig-21 (Abnormal cell migration protein 21)
- K07C5.2 (NADP-dependent oxidoreductase domain-containing protein)
- lec-6 (Galectin)
- qua-1 (Protein qua-1)
- gld-1 (Female germline-specific tumor suppressor gld-1)
- mcp-1 (GDP-D-glucose phosphorylase 1)
- elt-2 (Transcription factor elt-2)
- gale-1 (UDP-glucose 4-epimerase)
- snap-29 (Soluble NSF attachment protein 29)
- lgg-1 (Protein lgg-1)
- Y37A1A.3 (Major facilitator superfamily (MFS) profile domain-containing protein)
- F13B12.2 (Major facilitator superfamily (MFS) profile domain-containing protein)
- hex-2 (beta-N-acetylhexosaminidase)
- dhrs-4 (Dehydrogenase/reductase SDR family member 4)
- alfa-1 (ALS/FTD Associated gene homolog)
- F48E3.2 (Major facilitator superfamily (MFS) profile domain-containing protein)
- got-2.1 (Aspartate aminotransferase)
- daf-16 (Forkhead box protein O)
- ins-7 (Insulin-like peptide 7;putative insulin-like peptide beta-type 4)
- daf-12 (Nuclear hormone receptor HR3;Nuclear hormone receptor family member daf-12)
- aak-2 (5'-AMP-activated protein kinase catalytic subunit alpha-2)
- ilys-3 (Invertebrate-type lysozyme 3)
- F53H8.3 (Major facilitator superfamily (MFS) profile domain-containing protein)
- R09B5.11 (Facilitated glucose transporter homolog)
- C35A11.4 (Major facilitator superfamily (MFS) profile domain-containing protein)
- glf-1 (Amine oxidase domain-containing protein)
